histone H3K4me1 reader activity
Canis lupus familiaris, Gene Ontology annotations

A histone reader that recognizes a histone H3 monomethylated at lysine 4.

Identifier: GO:0140109
Parent terms: is a histone H3 reader activity
Aspect: molecular function
Evidence codes: IEA electronic annotation

Genes annotated directly (1):
- ZMYND8 (zinc finger MYND-type containing 8): enables, IEA
